embryonic organ morphogenesis (GO:0048562)
Caenorhabditis elegans, WormEnrichr library GO Biological Process AutoRIF

Set type: genes linked to the term through PubMed papers that mention both

Genes (82):
- cdc-25.1 (M-phase inducer phosphatase cdc-25.1)
- egl-5 (Homeobox protein egl-5)
- hlh-6 (Helix-loop-helix protein 6)
- nhr-6 (Nuclear hormone receptor family member nhr-6)
- mig-17 (Metalloprotease mig-17)
- lin-35 (Retinoblastoma-like protein homolog lin-35)
- pha-2 (Homeobox protein HEX homolog pha-2)
- sup-36 (SUPpressor)
- dlg-1 (Disks large homolog 1)
- spc-1 (Spectrin alpha chain)
- ipp-5 (inositol-polyphosphate 5-phosphatase;putative type I inositol 1,4,5-trisphosphate 5-phosphatase)
- pat-2 (Integrin alpha pat-2)
- lin-17 (Frizzled-4)
- ubc-18 (Ubiquitin-conjugating enzyme E2 ubc-18)
- erm-1 (Moesin/ezrin/radixin homolog 1)
- lin-18 (Inactive tyrosine-protein kinase RYK)
- san-1 (BUB1 N-terminal domain-containing protein)
- sax-7 (Fibronectin type-III domain-containing protein;Neuroglian)
- nhr-67 (Nuclear hormone receptor family member nhr-67)
- sqv-4 (UDP-glucose 6-dehydrogenase)
- lin-3 (EGF-like domain-containing protein;Protein lin-3)
- sem-4 (Spalt-like protein sem-4)
- pax-2 (Paired box protein 2 homolog)
- sma-1 (Spectrin beta chain)
- mup-4 (Transmembrane matrix receptor MUP-4)
- egl-38 (Paired box protein 5 homolog)
- pha-1 (F-box domain-containing protein;FTH domain-containing protein)
- mom-4 (Mitogen-activated protein kinase kinase kinase mom-4)
- unc-61 (Septin;Septin-type G domain-containing protein)
- lit-1 (Serine/threonine kinase NLK)
- myo-2 (Myosin-2)
- let-23 (Receptor tyrosine-protein kinase let-23;receptor protein-tyrosine kinase)
- ajm-1 (Apical junction molecule;Apical junction molecule ajm-1)
- pag-3 (Zinc finger protein GFI1 homolog pag-3)
- dig-1 (Mesocentin)
- fem-1 (Sex-determining protein fem-1)
- daf-6 (SSD domain-containing protein)
- lin-31 (Protein lin-31)
- mpk-1 (Mitogen-activated protein kinase mpk-1)
- zmp-1 (Matrix metalloproteinase-A)
- lip-1 (Dual specificity protein phosphatase lip-1)
- let-413 (PDZ domain-containing protein;Protein Scribble homolog let-413)
- vab-3 (Paired box protein 6 homolog)
- unc-53 (Adapter protein unc-53;Calponin-homology (CH) domain-containing protein)
- sup-37 (C2H2-type domain-containing protein)
- par-3 (PDZ domain-containing protein;Partitioning defective protein 3)
- zen-4 (Kinesin-like protein)
- hlh-8 (Twist-related protein)
- mab-21 (Protein male abnormal 21)
- unc-86 (Transcription factor unc-86)
- mup-2 (Troponin T)
- hmp-1 (Alpha-catenin-like protein hmp-1;Vinculin)
- unc-3 (Transcription factor unc-3)
- elt-2 (Transcription factor elt-2)
- unc-5 (Netrin receptor unc-5)
- lin-1 (ETS domain-containing protein)
- lin-11 (Protein lin-11)
- lin-39 (Homeobox protein lin-39)
- sup-35 (Regulator of microtubule dynamics protein 1)
- ark-1 (Ack-related non-receptor tyrosine kinase)
- sax-3 (Protein sax-3)
- efl-1 (E2F/DP family winged-helix DNA-binding domain-containing protein)
- elt-7 (Transcription factor elt-7)
- end-1 (GATA-type domain-containing protein)
- ceh-22 (Homeobox domain-containing protein;Homeobox protein ceh-22)
- pha-4 (Defective pharyngeal development protein 4)
- vbh-1 (RNA helicase)
- mdf-1 (uncharacterized protein)
- lag-2 (Protein lag-2)
- gon-1 (A disintegrin and metalloproteinase with thrombospondin motifs gon-1;Peptidase M12B domain-containing protein)
- vab-1 (Ephrin receptor 1)
- ina-1 (Integrin alpha ina-1)
- ifb-2 (Intermediate filament protein ifb-2)
- pat-10 (EF-hand domain-containing protein)
- lin-12 (lin-12/Notch intracellular domain)
- sqv-1 (UDP-glucuronate decarboxylase)
- mab-3 (Protein male abnormal 3)
- itr-1 (Inositol 1,4,5-trisphosphate receptor itr-1)
- mab-5 (Homeobox protein mab-5)
- lin-29 (C2H2-type domain-containing protein;Zinc finger transcription factor lin-29)
- cog-1 (Homeobox domain-containing protein)
- peb-1 (FLYWCH-type zinc finger-containing protein peb-1)
